Organism: Homo sapiens
Source: Rat Genome Database disease ontology annotations
Evidence codes: IAGP association of genotype and phenotype

Genes annotated directly (1):
- SIAH1 (siah E3 ubiquitin protein ligase 1): IAGP from OMIM; IAGP from ClinVar PMID:25741868

Disease: BURATTI-HAREL SYNDROME
This is a neurodevelopmental disorder characterized by infantile hypotonia, global developmental delay, mild motor and speech delay, and mild to moderately impaired intellectual development. Patients have prominent dysmorphic facial features, including hypertelorism, downslanting palpebral fissures, strabismus, and small low-set ears.
Identifier: DOID:9006459
Synonyms: BURHAS; SIAH1-RELATED CONDITION
Parent terms: is a intellectual disability; is a Neurodevelopmental Disorders
